Organism: Homo sapiens
Source: Harmonizome dataset PFOCR Pathway Figure Associations 2023
Set type: pathway

Genes (7):
CDH1, SP1, SMAD7, CDH2, SMAD3, SMAD4, SMAD2

Gene set: PMC3110643__F7
Cartoon representing CsA-mediated activation of TGF B1-dependent signaling leading to epithelial-mesenchymal transition in epidermoid carcinoma cells (Pathway Figure Optical Character Recognition, )
Study: PMC3110643
Link: https://pfocr.wikipathways.org/figures/PMC3110643__F7.html
